defense response to bacterium
Mus musculus, Gene Ontology annotations

Reactions triggered in response to the presence of a bacterium that act to protect the cell or organism.

Identifier: GO:0042742
Synonyms: defence response to bacteria; defence response to bacterium; defense response to bacteria
Parent terms: is a defense response; is a response to bacterium
Child terms with annotated genes: induced systemic resistance (1); antibacterial humoral response (107); defense response to Gram-negative bacterium (127); defense response to Gram-positive bacterium (171); neutrophil-mediated killing of bacterium (13); antibacterial innate immune response (31)
Aspect: biological process
Evidence codes: IBA biological aspect of ancestor; IDA direct assay; IEA electronic annotation; IGI genetic interaction; IMP mutant phenotype; ISO sequence orthology; ISS sequence or structural similarity

Genes annotated directly (99):
- Adamts4 (ADAM metallopeptidase with thrombospondin type 1 motif 4): acts upstream of or within, IGI with Adamts5 PMID:23684986
- Adamts5 (ADAM metallopeptidase with thrombospondin type 1 motif 5): acts upstream of or within, IGI with Adamts4 PMID:23684986
- Aicda (activation-induced cytidine deaminase): acts upstream of or within, IGI with Rag2 PMID:14766966; IMP PMID:14766966
- Akirin2 (akirin 2): involved in, IMP PMID:25107474
- Ang4 (angiogenin, ribonuclease A family, member 4): acts upstream of or within, IDA PMID:12548285
- Bcl3 (B cell leukemia/lymphoma 3): acts upstream of or within, IMP PMID:9009202
- Camp (cathelicidin antimicrobial peptide): acts upstream of or within, IMP PMID:23670560; ISO PMID:21115716 | involved in, IEA
- Casp1 (caspase 1): involved in, IDA PMID:35705808
- Casp4 (caspase 4, apoptosis-related cysteine peptidase): involved in, IMP PMID:23348507; IDA (part of non-canonical inflammasome complex assembly) PMID:25119034; IDA PMID:38632402
- Casp7 (caspase 7): acts upstream of, IDA PMID:35705808
- Cd209d (CD209d antigen): acts upstream of or within, IMP PMID:19770268
- Cebpb (CCAAT/enhancer binding protein beta): involved in, IMP PMID:17911624
- Clec4d (C-type lectin domain family 4, member d): acts upstream of or within, IMP PMID:23602766
- Clec4e (C-type lectin domain family 4, member e): acts upstream of or within, IMP PMID:23602766
- Defa-rs2 (defensin, alpha, related sequence 2): acts upstream of or within, IDA PMID:20056603 | involved in, IEA
- Defa1 (defensin, alpha 1): acts upstream of or within, IDA PMID:7927786 | involved in, IEA
- Defa2 (defensin, alpha, 2): acts upstream of or within, IDA PMID:7927786 | involved in, IEA
- Defa3 (defensin, alpha, 3): acts upstream of or within, IDA PMID:7927786 | involved in, IEA
- Defa31 (defensin, alpha, 31): acts upstream of or within, IDA PMID:15235601 | involved in, IEA
- Defa4 (defensin, alpha, 4): acts upstream of or within, IDA PMID:12574157; IDA PMID:20056603; IDA PMID:7927786 | involved in, IEA
- Defa5 (defensin, alpha, 5): acts upstream of or within, IDA PMID:7927786 | involved in, IEA
- Defb1 (defensin beta 1): acts upstream of or within, ISO PMID:21115716
- Defb14 (defensin beta 14): acts upstream of or within, IDA PMID:18167348; ISO PMID:21115716 | involved in, IBA; IEA
- Defb2 (defensin beta 2): acts upstream of or within, IMP (occurs in cornea) PMID:19155510
- Defb3 (defensin beta 3): acts upstream of or within, IMP PMID:21115716; IMP PMID:23670560 | involved in, IBA; IEA
- Defb4 (defensin beta 4): acts upstream of or within, IMP PMID:23670560; ISO PMID:21115716 | involved in, IBA; IEA
- Defb5 (defensin beta 5): involved in, IBA; IEA
- Defb6 (defensin beta 6): involved in, IBA; IEA
- Defb7 (defensin beta 7): involved in, IBA; IEA
- Defb8 (defensin beta 8): acts upstream of or within, IDA PMID:12226710 | involved in, IBA; IEA
- Dhx15 (DEAH-box helicase 15): involved in, IMP PMID:33483420
- Eppin (epididymal peptidase inhibitor): involved in, ISS; IEA
- Fcer1g (Fc receptor, IgE, high affinity I, gamma polypeptide): acts upstream of or within, IMP PMID:11237803
- Fcgr1 (Fc receptor, IgG, high affinity I): acts upstream of or within, IMP PMID:11911824
- Gbp2 (guanylate binding protein 2): involved in, IMP PMID:24715728; IMP PMID:24739961; IDA PMID:25774715; IDA PMID:27693356; 1 more
- Gbp2b (guanylate binding protein 2b): involved in, IMP PMID:24715728; IMP PMID:24739961
- Gbp3 (guanylate binding protein 3): involved in, IMP PMID:24715728; IMP PMID:24739961
- Gbp5 (guanylate binding protein 5): involved in, IMP PMID:24715728; IMP PMID:24739961; IDA PMID:25774715; IDA PMID:27693356; 1 more
- Gbp7 (guanylate binding protein 7): involved in, IMP PMID:24739961
- Gimap6 (GTPase, IMAP family member 6): acts upstream of or within, IMP PMID:35551368
- Gsdma (gasdermin A): involved in, IBA; ISO
- Gsdma2 (gasdermin A2): involved in, IBA; ISO
- Gsdma3 (gasdermin A3): involved in, IBA; ISO
- Gzmb (granzyme B): involved in, IDA PMID:35705808
- H2-K1 (histocompatibility 2, K1, K region): acts upstream of or within, IDA PMID:16461341
- H2-M3 (histocompatibility 2, M region locus 3): acts upstream of or within, IDA PMID:16461341; IDA PMID:16476767; IMP PMID:16476767
- Hamp (hepcidin antimicrobial peptide): acts upstream of or within, IDA PMID:11113131; IMP PMID:23390527
- Ifna1 (interferon alpha 1): acts upstream of or within, IDA PMID:15240719
- Ifnb1 (interferon beta 1, fibroblast): acts upstream of or within, IDA PMID:15240719
- Ifne (interferon epsilon): involved in, IMP PMID:23449591
- Ifng (interferon gamma): acts upstream of or within, IDA PMID:15240719
- Ighg1 (immunoglobulin heavy constant gamma 1 (G1m marker)): acts upstream of or within, IDA PMID:11911824
- Ighg2c (immunoglobulin heavy constant gamma 2C): acts upstream of or within, IDA PMID:11911824
- Igtp (interferon gamma induced GTPase): acts upstream of or within, ISO | involved in, ISO
- Il10 (interleukin 10): acts upstream of or within, IDA PMID:10899905
- Irf8 (interferon regulatory factor 8): acts upstream of or within, IMP PMID:18045875
- Irgm1 (immunity-related GTPase family M member 1): acts upstream of or within, ISO | involved in, IMP PMID:16888103; IDA PMID:19620982; ISO
- Irgm2 (immunity-related GTPase family M member 2): acts upstream of or within, ISO | involved in, IMP PMID:17641048; ISO
- Isg15 (ISG15 ubiquitin-like modifier): involved in, IMP PMID:22859821; IBA; IEA; ISO
- Lgals4 (lectin, galactose binding, soluble 4): acts upstream of or within, IDA PMID:27427436
- Lgals6 (lectin, galactose binding, soluble 6): acts upstream of or within, IDA PMID:27427436
- Lyst (lysosomal trafficking regulator): acts upstream of or within, IMP PMID:4589319; IMP PMID:4601767; IMP PMID:7988496
- Lyz2 (lysozyme 2): involved in, IMP PMID:12411294; ISO
- Mmp7 (matrix metallopeptidase 7): acts upstream of or within, IMP PMID:11248802
- Mpeg1 (macrophage expressed gene 1): involved in, IMP PMID:26402460; ISS; IBA; ISO
- Muc5b (mucin 5, subtype B, tracheobronchial): acts upstream of or within, IMP (occurs in lung) PMID:24317696
- Naip2 (NLR family, apoptosis inhibitory protein 2): involved in, IMP PMID:21874021; IBA
- Naip5 (NLR family, apoptosis inhibitory protein 5): involved in, IMP PMID:21874021; IBA
- Naip6 (NLR family, apoptosis inhibitory protein 6): involved in, IMP PMID:21874021; IBA
- Ncf1 (neutrophil cytosolic factor 1): acts upstream of or within, IMP PMID:17526748; IMP PMID:9116268
- Nlrc4 (NLR family, CARD domain containing 4): involved in, IMP PMID:16648852; IMP PMID:16648853; IMP PMID:21874021; IMP PMID:22484733; 5 more
- Nlrp1a (NLR family, pyrin domain containing 1A): acts upstream of or within, IDA PMID:16429160
- Nod1 (nucleotide-binding oligomerization domain containing 1): involved in, ISS; IBA; IEA; ISO
- Nod2 (nucleotide-binding oligomerization domain containing 2): acts upstream of or within, ISO | involved in, IMP PMID:15692052; ISS; IBA; ISO
- Nos2 (nitric oxide synthase 2, inducible): acts upstream of or within, IMP PMID:12933833 | involved in, IBA; IEA; ISO
- Notch2 (notch 2): acts upstream of or within, IMP PMID:23913046
- Nr1h4 (nuclear receptor subfamily 1, group H, member 4): involved in, IDA PMID:16473946
- Plac8 (placenta-specific 8): acts upstream of or within, IMP PMID:17404296
- Prkcd (protein kinase C, delta): involved in, IMP PMID:22885697
- Raet1a (retinoic acid early transcript 1, alpha): acts upstream of or within, IDA PMID:14764662
- Raet1b (retinoic acid early transcript beta): acts upstream of or within, IDA PMID:14764662
- Raet1c (retinoic acid early transcript gamma): acts upstream of or within, IDA PMID:14764662
- Rag2 (recombination activating gene 2): acts upstream of or within, IGI with Aicda PMID:14766966
- Rbpj (recombination signal binding protein for immunoglobulin kappa J region): acts upstream of or within, IMP PMID:11967543
- Rnf213 (ring finger protein 213): involved in, IMP PMID:34012115; IEA; ISO
- Rnf31 (ring finger protein 31): acts upstream of or within, ISO | involved in, ISS; IEA; ISO
- Serpinb9 (serine (or cysteine) peptidase inhibitor, clade B, member 9): acts upstream of or within, IMP PMID:17878334
- Slamf8 (SLAM family member 8): acts upstream of or within, IMP PMID:22593622
- Slamf9 (SLAM family member 9): acts upstream of or within, IMP (occurs in liver) PMID:31880316
- Slc11a1 (solute carrier family 11 (proton-coupled divalent metal ion transporters), member 1): acts upstream of or within, IMP PMID:1541907; IMP PMID:18045875; IMP PMID:18285491; IMP PMID:385184; 1 more | involved in, IDA PMID:31753999; IDA PMID:38374245
- Slc9a9 (solute carrier family 9 (sodium/hydrogen exchanger), member 9): involved in, IDA PMID:35716776
- Spn (sialophorin): acts upstream of or within, IMP PMID:10899905; ISO | involved in, IBA
- Spon2 (spondin 2, extracellular matrix protein): acts upstream of or within, IMP (occurs in macrophage) PMID:14691481
- Syk (spleen tyrosine kinase): involved in, IMP PMID:19797524
- Tmf1 (TATA element modulatory factor 1): acts upstream of or within, IMP PMID:22553199
- Tnf (tumor necrosis factor): acts upstream of or within, IDA PMID:10899905
- Tnfrsf1a (tumor necrosis factor receptor superfamily, member 1a): acts upstream of or within, IMP PMID:9324362
- Trem2 (triggering receptor expressed on myeloid cells 2): involved in, IMP PMID:30232263
- Wfdc12 (WAP four-disulfide core domain 12): involved in, IDA PMID:12574366

Genes annotated directly: involved in, IEA (44):
Defa30 Defa15 Defa24 Defa16 Defa7 Defa35 Defa39 Gm17416 Defa-rs12 Defa14 Defa40 Defa25 Defa11 Pycard Defa9 Defb28 Defa28 Defa29 Leap2 Defa22 Defb48 Defa41 Defa23 Defa20 Defb42
Defa17 Defb13 AY761185 Defa26 Defa21 S100a14 Defa8 Defa38 Defa10 Defa34 Defb45 Xiap Defb26 Defa12 Defa13 Defa-rs10 Defb23 Rab14 Defb21

Genes annotated directly: involved in, ISO (13):
- Bpi (bactericidal permeablility increasing protein)
- Oas1f (2'-5' oligoadenylate synthetase 1F)
- Pfpl (pore forming protein-like)
- Oas1h (2'-5' oligoadenylate synthetase 1H)
- Oas1d (2'-5' oligoadenylate synthetase 1D)
- Fpr2 (formyl peptide receptor 2)
- Lyz1 (lysozyme 1)
- Sbp (spermine binding protein)
- Oas1a (2'-5' oligoadenylate synthetase 1A)
- Oas1e (2'-5' oligoadenylate synthetase 1E)
- Oas1c (2'-5' oligoadenylate synthetase 1C)
- Lyz3 (lysozyme 3)
- Sbpl (spermine binding protein-like)

Genes annotated directly: involved in, IBA (11):
Gsdmc, Naip7, Epx, Naip1, Gsdmc2, Gsdmc3, Gsdmd, Gsdmc4, Chga, Mpo, Defb33

Genes annotated directly: involved in, IEA; ISO (15):
Tlr4, Lyg2, Elane, Romo1, Colec12, Map3k7, Oas2, Ikbkg, Anxa3, Shc1, Lpo, Oas3, Fcer2a, Myd88, Stab2

Genes annotated directly: acts upstream of or within, ISO (8):
Cyld, Huwe1, Pim1, Sfn, Spag11a, Traf6, Zdhhc5, Znrf4

Genes annotated directly: involved in, ISS; IEA; ISO (7):
Lcn2, Lyzl6, Rab1a, Rbck1, Sharpin, Slc30a1, Znfx1

Genes annotated directly: acts upstream of or within, ISO | involved in, IEA; ISO (4):
Nagk, Ripk2, Tab2, Tab3

Genes annotated directly: involved in, ISS; ISO (4):
Cxcl13, Ankrd17, Stab1, Mavs

Shown not to apply (1):
- Lyzl4 (lysozyme-like 4): involved in, IDA PMID:21444326

Further genes annotated to more specific terms (188):
Ang Ear1 Seh1l Pld1 Ighm Serpine1 Ang6 Pglyrp1 Defb20 Tlr6 C5ar1 Ighe Tnfaip8 Wap Gpr15lg Wfdc11 Klrk1 Il12b Pglyrp4 Dmbt1 H2bc22 Ywhaz Nlrp6 Ighg Gbp9
Cxcl5 Prkd1 Cd36 Tbk1 Ear2 Reg3b F2 Rnase13 Defb11 Il17a Wfdc3 Il12a Ang3 Adgrb1 Tac1 Lypd8 Mr1 Lbp Igha H2bc14 Ctsg Pglyrp3 H2bc27 Npy Cst11
Myo1f Apol11a Ltf Gbp6 Defb38 Aqp1 Mcoln1 Epha2 H2bc12 Fgb Rnase6 Rnase2b Adm Trem3 Muc19 Tlr2 P2rx7 Rnase12 Klk5 Tnfrsf14 Tnfsf8 Scd1 Rnase9 Havcr2 Defb39
Rpl30 Defb37 Adam17 Hamp2 Wfdc9 Defb10 Ppp3cb Trf Defb9 Galp Rpl39 Wfdc21 Rnase11 Ear10 Bpifa1 Lta Pla2g6 Trem1 Tslp Mbl2 Zg16 Ang5 Marchf2 Nlrp3 Pla2g1b
Reg3g Mbl1 Klk7 Apol10a Mtor Lyg1 Defb40 Sprr2a3 Sprr2a1 Il23a Cd160 Defb22 Inhca Gbp10 Il1b App Ear14 Wfdc18 H2bc26 Defa27 Fgr Nfkb1 Hmgb2 Gbp4 Ighg3
Il33 Rasgrp4 H2bc18 Hck Fga Ighg2a Rnase4 Pglyrp2 Tusc2 Defb19 Tfeb Wfdc15a Rnase1 Krt6a Bpifa5 Acp5 Abcc1 Ear6 Drosha Ssc5d Fau Sting1 Il27ra Cd4 Ear4
Wfdc13 B2m Ear3 H2bc3 Wfdc16 Tlr9 Defb12 Peli3 Apol9b Dao Il18 Ppp1r11 Slc15a2 Tirap Card9 Wfdc2 Slpi Il17f Wfdc15b Pcyox1l Vip Rnase10 Rps19 Optn Rarres2
Scnn1b Il22ra1 H2bc21 Umod Il7r Trav18 Lalba Ang2 H2bc9 Nfkbiz Iigp1 Jchain Ighg2b
